Organism: Gallus gallus
Source: Gene Ontology annotations
Aspect: molecular function
Evidence codes: IBA biological aspect of ancestor; IEA electronic annotation

Genes annotated directly (6):
- FABP1 (fatty acid binding protein 1): enables, IEA
- NPC2 (NPC intracellular cholesterol transporter 2): enables, IEA
- OSBP (oxysterol binding protein): enables, IBA; IEA
- OSBPL11 (oxysterol binding protein like 11): enables, IBA
- OSBPL9 (oxysterol binding protein like 9): enables, IBA
- SCAP (SREBF chaperone): enables, IEA

Further genes annotated to more specific terms (46):
- A0A8V0XN35
- ANXA6 (annexin A6)
- APOA1 (apolipoprotein AI)
- CAV1 (caveolin 1)
- CD81 (CD81 molecule)
- CETP (cholesteryl ester transfer protein)
- FABP9 (fatty acid binding protein 9)
- GAS1 (growth arrest specific 1)
- GPR141 (G protein-coupled receptor 141)
- GPR155 (G protein-coupled receptor 155)
- GRAMD1B (GRAM domain containing 1B)
- GRAMD1C (GRAM domain containing 1C)
- INSIG1 (insulin induced gene 1)
- INSIG2 (insulin induced gene 2)
- LOC100858944 (probable G-protein coupled receptor 34-like)
- LOC101748775 (probable G-protein coupled receptor 141-like)
- LOC112532644 (steroidogenic acute regulatory protein, mitochondrial-like)
- LOC114977882 (lysophosphatidic acid receptor 6-like)
- LOC121107540 (RAR related orphan receptor C)
- LOC431250 (G-protein coupled receptor 183-like)
- MINAR2 (membrane integral NOTCH2 associated receptor 2)
- NFE2L1 (nuclear factor, erythroid 2 like 1)
- NINJ2 (ninjurin 2)
- NPC1 (NPC intracellular cholesterol transporter 1)
- OSBP2 (oxysterol binding protein 2)
- OSBPL10 (oxysterol binding protein like 10)
- OSBPL2 (oxysterol binding protein like 2)
- OSBPL5 (oxysterol binding protein like 5)
- OSBPL6 (oxysterol binding protein like 6)
- OSBPL7 (oxysterol binding protein like 7)
- OSBPL8 (oxysterol binding protein like 8)
- PTCH1 (patched 1)
- RORC (RAR related orphan receptor C)
- SCARB2 (scavenger receptor class B member 2)
- SCP2
- SIDT1 (SID1 transmembrane family member 1)
- SMO (smoothened, frizzled class receptor)
- STAR (steroidogenic acute regulatory protein)
- STARD3 (StAR related lipid transfer domain containing 3)
- STARD3NL (STARD3 N-terminal like)
- STARD4 (StAR related lipid transfer domain containing 4)
- STARD5 (StAR related lipid transfer domain containing 5)
- TMEM173 (transmembrane protein 173)
- TMEM199 (transmembrane protein 199)
- TMEM97 (transmembrane protein 97)
- VDAC2 (voltage dependent anion channel 2)

GO term: sterol binding
Binding to a sterol, a steroid containing a hydroxy group in the 3 position, closely related to cholestan-3-ol.
Identifier: GO:0032934
Parent terms: is a steroid binding
Child terms with annotated genes: oxysterol binding (15); cholesterol binding (33)
